Organism: Homo sapiens
Source: Enrichr library Rare Diseases GeneRIF Gene Lists
Set type: genes associated with a disease
Resource: https://www.ncbi.nlm.nih.gov/gene/about-generif

Genes (15):
- RXRG (retinoid X receptor gamma)
- PRLR (prolactin receptor)
- TLR4 (toll like receptor 4)
- SSTR5 (somatostatin receptor 5)
- NRG1 (neuregulin 1)
- AIP (AHR interacting HSP90 co-chaperone)
- BIRC5 (baculoviral IAP repeat containing 5)
- PRL (prolactin)
- DRD2 (dopamine receptor D2)
- MEN1 (menin 1)
- AHR (aryl hydrocarbon receptor)
- TH (tyrosine hydroxylase)
- NEUROD1 (neuronal differentiation 1)
- ASCL1 (achaete-scute family bHLH transcription factor 1)
- NCOA3 (nuclear receptor coactivator 3)

Gene list: Prolactinoma familial
